Leiomyomatosis
Homo sapiens, Harmonizome dataset DisGeNET Gene-Disease Associations

Link: https://www.disgenet.org/browser/0/1/0/C1839884
Set type: disease
Association: gene-disease associations curated from genetic association studies
Measurement: genetic association by data aggregation from genome-wide association and other genetic association studies

Genes (20):
ALK, BAP1, CD6, CDK4, COL4A5, COL4A6, CYP19A1, DES, ELOC, FH, HMGA2, HOXA13, MDM2, MED12, MET, OPN3, PGR, RGS7, TP53, VHL
